# L-ornithine transaminase activity

Organism: Mus musculus
Source: Gene Ontology annotations
Aspect: molecular function
Evidence codes: IBA biological aspect of ancestor; IDA direct assay; IEA electronic annotation; IMP mutant phenotype; ISO sequence orthology; ISS sequence or structural similarity

Catalysis of the reaction: a 2-oxocarboxylate + L-ornithine = L-glutamate 5-semialdehyde + an L-alpha-amino acid.

Genes annotated directly (1):
- Oat (ornithine aminotransferase): enables, IDA (occurs in mitochondrion) PMID:3170611; IMP (part of L-glutamate catabolic process) PMID:7550347; IEA; ISS; 2 more

Identifier: GO:0004587
Synonyms: ornithine aminotransferase activity; ornithine-oxo-acid aminotransferase activity
Parent terms: is a transaminase activity
